GO term: MutSbeta complex
Species: Mus musculus
Database: Gene Ontology annotations
Description: A heterodimer involved in binding to and correcting insertion/deletion mutations. In human the complex consists of two subunits, MSH2 and MSH3.
Identifier: GO:0032302
Synonyms: MSH2/MSH3 complex
Parent terms: is a mismatch repair complex; is a nuclear protein-containing complex
Aspect: cellular component
Evidence codes: IEA electronic annotation; ISO sequence orthology

Genes annotated directly (2):
- Msh3 (mutS homolog 3): part of, ISO
- Msh2 (mutS homolog 2): part of, IEA; ISO
